Organism: Mus musculus
Source: Gene Ontology annotations
Aspect: cellular component
Evidence codes: IBA biological aspect of ancestor; IDA direct assay; IEA electronic annotation

Genes annotated directly (4):
- Pms2: part of, IEA
- Mlh3 (mutL homolog 3): part of, IDA (part of oocyte) PMID:22164254; IEA; IBA
- Mlh1 (mutL homolog 1): part of, IEA
- Pms1: part of, IEA

Further genes annotated to more specific terms (3):
- Msh2 (mutS homolog 2)
- Msh3 (mutS homolog 3)
- Msh6 (mutS homolog 6)

GO term: mismatch repair complex
Any complex formed of proteins that act in mismatch repair.
Identifier: GO:0032300
Parent terms: is a protein-containing complex; part of intracellular anatomical structure
Child terms with annotated genes: MutSalpha complex (2); MutSbeta complex (2); MutLalpha complex (2); MutLbeta complex (2); MutLgamma complex (2)
